Organism: Mus musculus
Source: Alliance of Genome Resources curated wild-type expression
Aspect: anatomical structure

Genes expressed here (130):
- Msx1 (msh homeobox 1): (TS19, RNA in situ) PMID:1680043; (TS19, RNA in situ) PMID:1685989; 2 more
- Sox2 (SRY (sex determining region Y)-box 2): (TS17, immunohistochemistry) PMID:18282814; (TS19, RNA in situ) PMID:38246572
- Ess2 (ess-2 splicing factor): (TS17, RNA in situ) PMID:9499415
- Pclaf (PCNA clamp associated factor): (TS19, RNA in situ) PMID:16815099
- Eya2 (EYA transcriptional coactivator and phosphatase 2): (TS17, knock-in reporter) PMID:33715274
- Rara (retinoic acid receptor, alpha): (TS19, RNA in situ) PMID:10842077; (TS17, RNA in situ) PMID:1966045; 1 more
- Gap43 (growth associated protein 43): (TS17, immunohistochemistry) PMID:8078103
- Lef1 (lymphoid enhancer binding factor 1): (TS14, immunohistochemistry) PMID:16892173
- Col2a1 (collagen, type II, alpha 1): (TS19, RNA in situ) PMID:8405667; (TS18, immunohistochemistry) PMID:1879364; 1 more
- Rybp (RING1 and YY1 binding protein): (TS16, immunohistochemistry) PMID:16055728
- Zfp24 (zinc finger protein 24): (TS19, RNA in situ) PMID:18096443; (TS17, RNA in situ) PMID:18096443
- Pknox2 (Pbx/knotted 1 homeobox 2): (TS17, immunohistochemistry) PMID:12412021
- Ccne1 (cyclin E1): (TS17, immunohistochemistry) PMID:22154697; (TS19, immunohistochemistry) PMID:22154697
- Mmp9 (matrix metallopeptidase 9): (TS19, RNA in situ) PMID:7493406
- Hmga1 (high mobility group AT-hook 1): (TS17, RNA in situ) PMID:8957086
- Tle1 (transducin-like enhancer of split 1): (TS15, RNA in situ) PMID:11731482
- Lama1 (laminin, alpha 1): (TS19, immunohistochemistry) PMID:9603432; (TS17, immunohistochemistry) PMID:9603432
- Fzd5 (frizzled class receptor 5): (TS19, RNA in situ) PMID:18489003; (TS17, RNA in situ) PMID:18489003
- Pitx1 (paired-like homeodomain transcription factor 1): (TS19, RNA in situ) PMID:8755540; (TS19, RNA in situ) PMID:10067870; 11 more
- Cdkn1a (cyclin dependent kinase inhibitor 1A): (TS19, immunohistochemistry) PMID:22154697; (TS17, immunohistochemistry) PMID:22154697
- Bmp4 (bone morphogenetic protein 4): (TS15, RNA in situ) PMID:11807035
- Hs6st2 (heparan sulfate 6-O-sulfotransferase 2): (TS17, RNA in situ) PMID:15499561
- Six2 (sine oculis-related homeobox 2): (TS17, immunohistochemistry) PMID:9551859; (TS15, immunohistochemistry) PMID:9551859
- Rflnb (refilin B): (TS15, RNA in situ) PMID:15661651
- Cdc45 (cell division cycle 45): (TS15, RNA in situ) PMID:10051334
- Kirrel3 (kirre like nephrin family adhesion molecule 3): (TS15, RNA in situ) PMID:22205279; (TS17, RNA in situ) PMID:22205279; 1 more
- Hes1 (hes family bHLH transcription factor 1): (TS17, RNA in situ) PMID:17367776; (TS19, RNA in situ) PMID:17367776
- Six1 (sine oculis-related homeobox 1): (TS17, knock-in reporter) PMID:12834866; (TS17, knock-in reporter) PMID:21968101; 2 more
- Id3 (inhibitor of DNA binding 3): (TS17, RNA in situ) PMID:17359964; (TS19, RNA in situ) PMID:8922523; 2 more
- Magel2 (MAGE family member L2): (TS17, RNA in situ) PMID:27436578
- Scube3 (signal peptide, CUB domain, EGF-like 3): (TS17, RNA in situ) PMID:17258941
- Tacc1 (transforming, acidic coiled-coil containing protein 1): (TS18, immunohistochemistry) PMID:16496324
- Fzd6 (frizzled class receptor 6): (TS19, RNA in situ) PMID:18351662; (TS17, RNA in situ) PMID:18351662
- Cga (glycoprotein hormones, alpha subunit): (TS19, RNA in situ) PMID:8027530; (TS19, RNA in situ) PMID:11944940; 1 more
- Mir205hg (Mir205 host gene): (TS15, RNA in situ) PMID:30982661
- Isl1 (ISL1 transcription factor, LIM/homeodomain): (TS16, immunohistochemistry) PMID:25825735; (TS19, immunohistochemistry) PMID:9463347; 9 more
- Prkce (protein kinase C, epsilon): (TS15, immunohistochemistry) PMID:23639204
- Gpha2 (glycoprotein hormone alpha 2): (TS19, RNA in situ) PMID:38246572
- En2 (engrailed 2): (TS17, immunohistochemistry) PMID:19940436
- Hdac3 (histone deacetylase 3): (TS16, RNA in situ) PMID:20979029
- Tbx3 (T-box 3): (TS15, RNA in situ) PMID:18534921; (TS19, immunohistochemistry) PMID:18534921; 1 more
- Plagl1 (pleiomorphic adenoma gene-like 1): (TS15, RNA in situ) PMID:11578877
- Igfbp5 (insulin-like growth factor binding protein 5): (TS19, RNA in situ) PMID:11944940
- Hdac8 (histone deacetylase 8): (TS19, RNA in situ) PMID:20979029; (TS16, RNA in situ) PMID:20979029
- Hs6st1 (heparan sulfate 6-O-sulfotransferase 1): (TS15, RNA in situ) PMID:15499561; (TS17, RNA in situ) PMID:15499561
- Rspo4 (R-spondin 4): (TS17, RNA in situ) PMID:17035101
- Gli1 (GLI-Kruppel family member GLI1): (TS17, RNA in situ) PMID:28807898; (TS15, RNA in situ) PMID:28807898; 2 more
- Gtf2ird1 (general transcription factor II I repeat domain-containing 1): (TS17, knock-in reporter) PMID:17239664; (TS19, immunohistochemistry) PMID:12971990; 2 more
- Gpc4 (glypican 4): (TS16, RNA in situ) PMID:15830372
- Meg3 (maternally expressed 3): (TS15, RNA in situ) PMID:9626496
- Adamts9 (ADAM metallopeptidase with thrombospondin type 1 motif 9): (TS19, RNA in situ) PMID:15939373
- Mmab (methylmalonic aciduria (cobalamin deficiency) cblB type homolog (human)): (TS19, RNA in situ) PMID:23022071
- Lamb1 (laminin B1): (TS19, immunohistochemistry) PMID:9603432; (TS17, immunohistochemistry) PMID:9603432
- Aff1 (AF4/FMR2 family, member 1): (TS19, RNA in situ) PMID:9365243
- App (amyloid beta precursor protein): (TS17, immunohistochemistry) PMID:8207383
- Spry4 (sprouty RTK signaling antagonist 4): (TS17, knock-in reporter) PMID:29964027
- Gpr50 (G-protein-coupled receptor 50): (TS17, RNA in situ) PMID:20016822
- Dag1 (dystroglycan 1): (TS15, immunohistochemistry) PMID:17676646
- Cyp11a1 (cytochrome P450, family 11, subfamily a, polypeptide 1): (TS15, immunohistochemistry) PMID:14576192
- Rai1 (retinoic acid induced 1): (TS17, knock-in reporter) PMID:15746153
- Foxe1 (forkhead box E1): (TS17, RNA in situ) PMID:9214635; (TS15, RNA in situ) PMID:9214635
- Igf2 (insulin-like growth factor 2): (TS19, RNA in situ) PMID:11944940; (TS17, RNA in situ) PMID:11944940
- Nnat (neuronatin): (TS16, RNA in situ) PMID:7556909; (TS17, RNA in situ) PMID:7556909; 1 more
- Dusp6 (dual specificity phosphatase 6): (TS19, RNA in situ) PMID:11960712; (TS17, RNA in situ) PMID:11960712
- Dtna (dystrobrevin alpha): (TS15, immunohistochemistry) PMID:15261837
- Plagl2 (pleiomorphic adenoma gene-like 2): (TS17, RNA in situ) PMID:16193498
- Rb1 (RB transcriptional corepressor 1): (TS19, immunohistochemistry) PMID:22154697; (TS17, immunohistochemistry) PMID:22154697
- Bmp7 (bone morphogenetic protein 7): (TS14, knock-in reporter) PMID:17936743
- Gli2 (GLI-Kruppel family member GLI2): (TS19, RNA in situ) PMID:8150204
- Dact1 (dishevelled-binding antagonist of beta-catenin 1): (TS14, RNA in situ) PMID:16881060
- Otx2 (orthodenticle homeobox 2): (TS17, RNA in situ) PMID:21828248; (TS17, immunohistochemistry) PMID:21828248
- Gnao1 (guanine nucleotide binding protein, alpha O): (TS19, immunohistochemistry) PMID:8078103; (TS17, immunohistochemistry) PMID:8078103
- Id2 (inhibitor of DNA binding 2): (TS19, RNA in situ) PMID:8989524; (TS19, RNA in situ) PMID:8922523
- Mki67 (antigen identified by monoclonal antibody Ki 67): (TS19, immunohistochemistry) PMID:22154697; (TS17, immunohistochemistry) PMID:22154697
- Casp3 (caspase 3): (TS19, immunohistochemistry) PMID:18037398
- Lhx3 (LIM homeobox protein 3): (TS18, RNA in situ) PMID:7811383; (TS16, immunohistochemistry) PMID:30811539; 22 more
- Fgfr2 (fibroblast growth factor receptor 2): (TS17, RNA in situ) PMID:9806931
- Gli3 (GLI-Kruppel family member GLI3): (TS19, RNA in situ) PMID:8150204
- Esrp1 (epithelial splicing regulatory protein 1): (TS17, RNA in situ) PMID:23233200
- Mdk (midkine): (TS19, RNA in situ) PMID:1689730
- Smad1 (SMAD family member 1): (TS17, immunohistochemistry) PMID:17359964
- Six3 (sine oculis-related homeobox 3): (TS15, RNA in situ) PMID:8575305; (TS17, RNA in situ) PMID:23674600
- Prop1 (paired like homeodomain factor 1): (TS19, RNA in situ) PMID:8934515; (TS18, RNA in situ) PMID:11731482; 1 more
- Eya1 (EYA transcriptional coactivator and phosphatase 1): (TS17, RNA in situ) PMID:9006082; (TS19, RNA in situ) PMID:9006082; 1 more
- Calb1 (calbindin 1): (TS19, immunohistochemistry) PMID:16859901
- Id1 (inhibitor of DNA binding 1, HLH protein): (TS19, RNA in situ) PMID:8922523; (TS19, RNA in situ) PMID:8989524
- Lhx4 (LIM homeobox protein 4): (TS17, RNA in situ) PMID:28807898; (TS17, RNA in situ) PMID:9806931
- Cxcr4 (C-X-C motif chemokine receptor 4): (TS19, RNA in situ) PMID:10479460; (TS17, RNA in situ) PMID:10479460
- Ptprm (protein tyrosine phosphatase receptor type M): (TS15, knock-in reporter) PMID:12895029
- Wnt5a (WNT family member 5A): (TS17, immunohistochemistry) PMID:18351662; (TS19, immunohistochemistry) PMID:18351662
- Acvr1 (activin A receptor, type 1): (TS16, immunohistochemistry) PMID:10704880; (TS18, immunohistochemistry) PMID:10704880; 1 more
- Tead3 (TEA domain family member 3): (TS19, RNA in situ) PMID:9502435
- Plag1 (pleiomorphic adenoma gene 1): (TS15, RNA in situ) PMID:16193498; (TS17, RNA in situ) PMID:16193498
- Jag1 (jagged 1): (TS17, RNA in situ) PMID:9108364
- Foxc2 (forkhead box C2): (TS17, RNA in situ) PMID:9409679
- Six6 (sine oculis-related homeobox 6): (TS19, RNA in situ) PMID:10473118; (TS19, RNA in situ) PMID:17367776; 3 more
- Notch2 (notch 2): (TS17, RNA in situ) PMID:8645602
- Ptch1 (patched 1): (TS19, RNA in situ) PMID:28807898; (TS15, RNA in situ) PMID:28807898; 1 more
- Lmo4 (LIM domain only 4): (TS17, RNA in situ) PMID:10512198
- Cdkn1c (cyclin dependent kinase inhibitor 1C): (TS16, RNA in situ) PMID:7729684; (TS19, immunohistochemistry) PMID:11677056
- Mmaa (methylmalonic aciduria (cobalamin deficiency) type A): (TS19, RNA in situ) PMID:23022071
- Sned1 (sushi, nidogen and EGF-like domains 1): (TS19, knock-in reporter) PMID:33012048
- Pdgfa (platelet derived growth factor, alpha): (TS19, RNA in situ) PMID:1451656
- Rdh5 (retinol dehydrogenase 5): (TS18, RNA in situ) PMID:9539749; (TS16, RNA in situ) PMID:9539749
- Wnt11 (WNT family member 11): (TS19, RNA in situ) PMID:18351662; (TS17, RNA in situ) PMID:18351662
- Rbp1 (retinol binding protein 1, cellular): (TS17, RNA in situ) PMID:1966045
- Eda (ectodysplasin-A): (TS16, RNA in situ) PMID:10534613; (TS16, RNA in situ) PMID:12972005
- Map3k5 (mitogen-activated protein kinase kinase kinase 5): (TS15, RNA in situ) PMID:17602894; (TS17, RNA in situ) PMID:17602894
- Dync1i2 (dynein cytoplasmic 1 intermediate chain 2): (TS19, RNA in situ) PMID:10049579
- Rarb (retinoic acid receptor, beta): (TS17, RNA in situ) PMID:1966045
- Pou3f4 (POU domain, class 3, transcription factor 4): (TS17, immunohistochemistry) PMID:8934515; (TS19, immunohistochemistry) PMID:8934515
- Fn1 (fibronectin 1): (TS17, immunohistochemistry) PMID:8937746
- Bmpr1a (bone morphogenetic protein receptor, type 1A): (TS17, RNA in situ) PMID:7750489
- Vgll2 (vestigial like family member 2): (TS15, RNA in situ) PMID:14516696
- Zeb1 (zinc finger E-box binding homeobox 1): (TS19, knock-in reporter) PMID:16598713
- Nedd9 (neural precursor cell expressed, developmentally down-regulated gene 9): (TS17, immunohistochemistry) PMID:18282814
- Sp4 (trans-acting transcription factor 4): (TS15, immunohistochemistry) PMID:14576192
- Barx2 (BarH-like homeobox 2): (TS19, RNA in situ) PMID:9122247
- Fut4 (fucosyltransferase 4): (TS17, immunohistochemistry) PMID:15951026
- Wnt16 (WNT family member 16): (TS19, RNA in situ) PMID:18351662; (TS17, RNA in situ) PMID:18351662
- Pitx2 (paired-like homeodomain transcription factor 2): (TS18, RNA in situ) PMID:8944018; (TS17, immunohistochemistry) PMID:10822271; 10 more
- Crabp2 (cellular retinoic acid binding protein II): (TS17, RNA in situ) PMID:1333403
- Atrx (ATRX, chromatin remodeler): (TS19, RNA in situ) PMID:7874112
- Shh (sonic hedgehog signaling molecule): (TS17, immunohistochemistry) PMID:28807898; (TS15, immunohistochemistry) PMID:28807898
- Pax6 (paired box 6): (TS17, RNA in situ) PMID:23674600; (TS19, RNA in situ) PMID:1687460
- Mmut (methylmalonyl-Coenzyme A mutase): (TS19, RNA in situ) PMID:23022071
- Rdh1 (retinol dehydrogenase 1 (all trans)): (TS17, RNA in situ) PMID:11562362
- Ccnd2 (cyclin D2): (TS19, immunohistochemistry) PMID:17367776
- Necab2 (N-terminal EF-hand calcium binding protein 2): (TS17, immunohistochemistry) PMID:11641222
- Hesx1 (homeobox gene expressed in ES cells): (TS15, RNA in situ) PMID:10882526; (TS15, RNA in situ) PMID:8565852; 6 more

Structure: Rathke's pouch
Identifier: EMAPA:16725
Parent terms: part of stomatodeum ectoderm; part of future adenohypophysis; part of oral region ectoderm
Child terms with annotated genes: Rathke's pouch lumen (1)
